Organism: Homo sapiens
Source: Probes & Drugs

Targets (8):
- HTR1A (5-hydroxytryptamine receptor 1A): biochemical pActivity 8.92
- HTR1B (5-hydroxytryptamine receptor 1B): biochemical pActivity 8.92
- HTR1D (5-hydroxytryptamine receptor 1D): biochemical pActivity 8.92
- HTR1F (5-hydroxytryptamine receptor 1F): biochemical pActivity 8.92
- HTR2A (5-hydroxytryptamine receptor 2A): biochemical pActivity 7.52
- HTR2B (5-hydroxytryptamine receptor 2B): biochemical pActivity 7.52
- HTR2C (5-hydroxytryptamine receptor 2C): biochemical pActivity 7.52
- SLC6A4 (solute carrier family 6 member 4): biochemical pActivity 8.92

Compound: RP-68303
